Organism: Homo sapiens
Source: Human Phenotype Ontology gene annotations

Genes with this phenotype in their diseases (149):
- AARS1 (alanyl-tRNA synthetase 1): trichothiodystrophy 8, nonphotosensitive (OMIM:619691, 1/2); Trichothiodystrophy (ORPHA:33364, occasional)
- ADA2 (adenosine deaminase 2): deficiency of adenosine deaminase 2 (OMIM:615688, 5/9)
- ARPC5 (actin related protein 2/3 complex subunit 5): immunodeficiency 113 with autoimmunity and autoinflammation (OMIM:620565, 1/2)
- ASL (argininosuccinate lyase): Argininosuccinic aciduria (ORPHA:23, occasional)
- AUTS2 (activator of transcription and developmental regulator AUTS2): Autism spectrum disorder due to AUTS2 deficiency (ORPHA:352490, occasional)
- BTD (biotinidase): Biotinidase deficiency (ORPHA:79241, occasional)
- CAMK2B (calcium/calmodulin dependent protein kinase II beta): intellectual developmental disorder, autosomal dominant 54 (OMIM:617799, 2/10)
- CARD14 (caspase recruitment domain family member 14): Pityriasis rubra pilaris (ORPHA:2897, occasional)
- CARMIL2 (capping protein regulator and myosin 1 linker 2): severe combined immunodeficiency due to CARMIL2 deficiency (OMIM:618131, 11/15)
- CARS1 (cysteinyl-tRNA synthetase 1): Trichothiodystrophy (ORPHA:33364, occasional)
- CASP8 (caspase 8): autoimmune lymphoproliferative syndrome type 2B (OMIM:607271, 2/2)
- CASR (calcium sensing receptor): Autosomal dominant hypocalcemia (ORPHA:428, occasional)
- CD28 (CD28 molecule): Classic mycosis fungoides (ORPHA:2584, very frequent)
- CD3G (CD3 gamma subunit of T-cell receptor complex): combined immunodeficiency due to CD3gamma deficiency (OMIM:615607)
- CST6 (cystatin E/M): ectodermal dysplasia 15, hypohidrotic/hair type (OMIM:618535, 2/2)
- CSTA (cystatin A): Acral peeling skin syndrome (ORPHA:263534, frequent)
- CTLA4 (cytotoxic T-lymphocyte associated protein 4): Autoimmune lymphoproliferative syndrome due to CTLA4 haploinsuffiency (ORPHA:436159, occasional); autoimmune lymphoproliferative syndrome due to CTLA4 haploinsufficiency (OMIM:616100, 1/6); Classic mycosis fungoides (ORPHA:2584, very frequent)
- CYBA (cytochrome b-245 alpha chain): Chronic granulomatous disease (ORPHA:379, occasional); granulomatous disease, chronic, autosomal recessive, cytochrome b-negative (OMIM:233690)
- CYBB (cytochrome b-245 beta chain): Chronic granulomatous disease (ORPHA:379, occasional); granulomatous disease, chronic, X-linked (OMIM:306400)
- CYBC1 (cytochrome b-245 chaperone 1): Chronic granulomatous disease (ORPHA:379, occasional); granulomatous disease, chronic, autosomal recessive, 5 (OMIM:618935, 1/8)
- DBR1 (debranching RNA lariats 1): Trichothiodystrophy (ORPHA:33364, occasional)
- DCLRE1C (DNA cross-link repair 1C): Omenn syndrome (OMIM:603554, 3/3)
- DDX41 (DEAD-box helicase 41): DDX41-related hematologic malignancy predisposition syndrome (OMIM:616871)
- DHCR7 (7-dehydrocholesterol reductase): Smith-Lemli-Opitz syndrome (OMIM:270400)
- DHRSX (dehydrogenase/reductase X-linked): congenital disorder of glycosylation, type 1DD (OMIM:301133, 1/4)
- DNAJC21 (DnaJ heat shock protein family (Hsp40) member C21): Shwachman-Diamond syndrome (ORPHA:811, very rare); bone marrow failure syndrome 3 (OMIM:617052, 1/4)
- DOCK8 (dedicator of cytokinesis 8): combined immunodeficiency due to DOCK8 deficiency (OMIM:243700, 144/146)
- DOT1L (DOT1 like histone lysine methyltransferase): Nil-Deshwar neurodevelopmental syndrome (OMIM:621265, 1/4)
- DPP9 (dipeptidyl peptidase 9): hatipoglu immunodeficiency syndrome (OMIM:620331, 2/4)
- DRG1 (developmentally regulated GTP binding protein 1): Tan-Almurshedi syndrome (OMIM:620641, 4/4)
- EDA (ectodysplasin A): X-linked hypohidrotic ectodermal dysplasia (OMIM:305100)
- EDAR (ectodysplasin A receptor): Autosomal dominant hypohidrotic ectodermal dysplasia (ORPHA:1810, occasional)
- EDARADD (EDAR associated via death domain): Autosomal dominant hypohidrotic ectodermal dysplasia (ORPHA:1810, occasional)
- EFL1 (elongation factor like GTPase 1): Shwachman-Diamond syndrome (ORPHA:811, very rare)
- ERCC2 (ERCC excision repair 2, TFIIH core complex helicase subunit): Trichothiodystrophy (ORPHA:33364, occasional)
- ERCC3 (ERCC excision repair 3, TFIIH core complex helicase subunit): Trichothiodystrophy (ORPHA:33364, occasional)
- FECH (ferrochelatase): protoporphyria, erythropoietic, 1 (OMIM:177000); Autosomal erythropoietic protoporphyria (ORPHA:79278, occasional)
- FLG (filaggrin): atopic dermatitis 2 (OMIM:605803); autosomal dominant ichthyosis vulgaris (OMIM:146700, frequent)
- FLI1 (Fli-1 proto-oncogene, ETS transcription factor): bleeding disorder, platelet-type, 21 (OMIM:617443, very rare); Jacobsen syndrome (ORPHA:2308, occasional)
- FOCAD (focadhesin): liver disease, severe congenital (OMIM:619991, 1/14)
- FOXN1 (forkhead box N1): Nezelof syndrome (OMIM:242700); T-cell immunodeficiency with thymic aplasia (ORPHA:83471, occasional)
- FOXP3 (forkhead box P3): immune dysregulation-polyendocrinopathy-enteropathy-X-linked syndrome (OMIM:304790, 97/116); Immune dysregulation-polyendocrinopathy-enteropathy-X-linked syndrome (ORPHA:37042, frequent)
- GGT1 (gamma-glutamyltransferase 1): gamma-glutamyl transpeptidase deficiency (OMIM:231950, 1/2)
- GINS1 (GINS complex subunit 1): combined immunodeficiency due to GINS1 deficiency (OMIM:617827, 3/5)
- GNA11 (G protein subunit alpha 11): Autosomal dominant hypocalcemia (ORPHA:428, occasional)
- GTF2E2 (general transcription factor IIE subunit 2): Trichothiodystrophy (ORPHA:33364, occasional)
- GTF2H5 (general transcription factor IIH subunit 5): Trichothiodystrophy (ORPHA:33364, occasional)
- H3-3B (H3.3 histone B): Bryant-Li-Bhoj neurodevelopmental syndrome 2 (OMIM:619721, 1/13)
- HDAC4 (histone deacetylase 4): 2q37 microdeletion syndrome (ORPHA:1001, frequent); 2q37 microdeletion syndrome (OMIM:600430)
- HLA-DQA1 (major histocompatibility complex, class II, DQ alpha 1): celiac disease (OMIM:212750)
- HLA-DQB1 (major histocompatibility complex, class II, DQ beta 1): Bullous pemphigoid (ORPHA:703, very frequent); celiac disease (OMIM:212750)
- HLA-DRB1 (major histocompatibility complex, class II, DR beta 1): Bullous pemphigoid (ORPHA:703, very frequent)
- HLCS (holocarboxylase synthetase): Holocarboxylase synthetase deficiency (ORPHA:79242, occasional)
- HPGD (15-hydroxyprostaglandin dehydrogenase): Cranio-osteoarthropathy (ORPHA:1525, occasional); Pachydermoperiostosis (ORPHA:2796, occasional); hypertrophic osteoarthropathy, primary, autosomal recessive, 1 (OMIM:259100)
- IARS2 (isoleucyl-tRNA synthetase 2, mitochondrial): Leigh syndrome (ORPHA:506, very rare)
- IKBKG (inhibitor of nuclear factor kappa B kinase regulatory subunit gamma): Hypohidrotic ectodermal dysplasia with immunodeficiency (ORPHA:98813, occasional)
- IL17RA (interleukin 17 receptor A): immunodeficiency 51 (OMIM:613953, 4/21)
- IL2RA (interleukin 2 receptor subunit alpha): immunodeficiency due to CD25 deficiency (OMIM:606367, 3/3)
- IL6ST (interleukin 6 cytokine family signal transducer): hyper-IgE recurrent infection syndrome 4, autosomal recessive (OMIM:618523, 1/1); Stuve-Wiedemann syndrome 2 (OMIM:619751, 1/2)
- IL7R (interleukin 7 receptor): immunodeficiency 104 (OMIM:608971)
- IPO8 (importin 8): VISS syndrome (OMIM:619472, 3/12); Loeys-Dietz syndrome (ORPHA:60030, frequent)
- IRF4 (interferon regulatory factor 4): immunodeficiency 131 (OMIM:621097, 1/1)
- ITPR3 (inositol 1,4,5-trisphosphate receptor type 3): immunodeficiency 133 (OMIM:621254, 2/4)
- KANSL1 (KAT8 regulatory NSL complex subunit 1): Koolen-de Vries syndrome (OMIM:610443)
- KDF1 (keratinocyte differentiation factor 1): ectodermal dysplasia 12, hypohidrotic/hair/tooth/nail type (OMIM:617337, 3/6); Autosomal dominant hypohidrotic ectodermal dysplasia (ORPHA:1810, occasional)
- LBR (lamin B receptor): Pelger-Huet anomaly (OMIM:169400, 1/11)
- LEF1 (lymphoid enhancer binding factor 1): Ectodermal dysplasia 17 with or without limb malformations (OMIM:621224, 3/12)
- LGI3 (leucine rich repeat LGI family member 3): intellectual developmental disorder with muscle tone abnormalities and distal skeletal defects (OMIM:620007, 1/16)
- LIG1 (DNA ligase 1): immunodeficiency 96 (OMIM:619774, 1/5)
- LRP6 (LDL receptor related protein 6): Autosomal dominant hypohidrotic ectodermal dysplasia (ORPHA:1810, occasional)
- LRRC7 (leucine rich repeat containing 7): autosomal dominant intellectual developmental disorder 77 (OMIM:621415, 3/3)
- MAP2K1 (mitogen-activated protein kinase kinase 1): Langerhans cell histiocytosis (ORPHA:389, frequent)
- MBTPS2 (membrane bound transcription factor peptidase, site 2): Ichthyosis follicularis-alopecia-photophobia syndrome (ORPHA:2273, frequent); IFAP syndrome 1, with or without BRESHECK syndrome (OMIM:308205, 1/13)
- MPDU1 (mannose-P-dolichol utilization defect 1): MPDU1-CDG (ORPHA:79323, occasional)
- MPLKIP (M-phase specific PLK1 interacting protein): Trichothiodystrophy (ORPHA:33364, occasional)
- MSN (moesin): combined immunodeficiency due to moesin deficiency (OMIM:300988)
- MTHFD1 (methylenetetrahydrofolate dehydrogenase, cyclohydrolase and formyltetrahydrofolate synthetase 1): combined immunodeficiency and megaloblastic anemia with or without hyperhomocysteinemia (OMIM:617780)
- MYSM1 (Myb like, SWIRM and MPN domains 1): Congenital progressive bone marrow failure-B-cell immunodeficiency-skeletal dysplasia syndrome (ORPHA:508542, occasional); bone marrow failure syndrome 4 (OMIM:618116)
- NAA10 (N-alpha-acetyltransferase 10, NatA catalytic subunit): Ogden syndrome (OMIM:300855, 4/8)
- NBEA (neurobeachin): neurodevelopmental disorder with or without early-onset generalized epilepsy (OMIM:619157, 3/24)
- NCF1 (neutrophil cytosolic factor 1): Chronic granulomatous disease (ORPHA:379, occasional); granulomatous disease, chronic, autosomal recessive, cytochrome b-positive, type 1 (OMIM:233700)
- NCF2 (neutrophil cytosolic factor 2): granulomatous disease, chronic, autosomal recessive, cytochrome b-positive, type 2 (OMIM:233710); Chronic granulomatous disease (ORPHA:379, occasional)
- NCF4 (neutrophil cytosolic factor 4): Chronic granulomatous disease (ORPHA:379, occasional)
- NFKBIA (NFKB inhibitor alpha): Hypohidrotic ectodermal dysplasia with immunodeficiency (ORPHA:98813, occasional)
- NOD2 (nucleotide binding oligomerization domain containing 2): Blau syndrome (OMIM:186580)
- NRAS (NRAS proto-oncogene, GTPase): Langerhans cell histiocytosis (ORPHA:389, frequent)
- NSMCE3 (NSE3 component of SMC5/6 complex): lung disease, immunodeficiency, and chromosome breakage syndrome; (OMIM:617241, 2/4)
- NSUN2 (NOP2/Sun RNA methyltransferase 2): intellectual developmental disorder, autosomal recessive 5 (OMIM:611091, occasional)
- NUP107 (nucleoporin 107): Galloway-Mowat syndrome 7 (OMIM:618348, 2/3)
- OSBPL2 (oxysterol binding protein like 2): dyschromatosis, ichthyosis, deafness, and atopic disease (OMIM:621400, 1/1)
- PAH (phenylalanine hydroxylase): phenylketonuria (OMIM:261600)
- PCCA (propionyl-CoA carboxylase subunit alpha): propionic acidemia (OMIM:606054)
- PCCB (propionyl-CoA carboxylase subunit beta): propionic acidemia (OMIM:606054)
- PEPD (peptidase D): prolidase deficiency (OMIM:170100, 4/4)
- PGM2L1 (phosphoglucomutase 2 like 1): neurodevelopmental disorder with hypotonia, dysmorphic facies, and skin abnormalities (OMIM:620191, 1/4)
- PGM3 (phosphoglucomutase 3): PGM3-CDG (ORPHA:443811, very frequent); immunodeficiency 23 (OMIM:615816, 7/9)
- PIK3CG (phosphatidylinositol-4,5-bisphosphate 3-kinase catalytic subunit gamma): immunodeficiency 97 with autoinflammation (OMIM:619802, 1/1)
- POLE (DNA polymerase epsilon, catalytic subunit): intrauterine growth retardation, metaphyseal dysplasia, adrenal hypoplasia congenita, genital anomalies, and immunodeficiency (OMIM:618336, 3/15)
- PPP2R5C (protein phosphatase 2 regulatory subunit B'gamma): Houge-Janssens syndrome 4 (OMIM:621185, 1/23)
- PRMT7 (protein arginine methyltransferase 7): short stature-brachydactyly-obesity-global developmental delay syndrome (OMIM:617157, 1/6); Short stature-brachydactyly-obesity-global developmental delay syndrome (ORPHA:464288, frequent)
- PTCRA (pre T cell antigen receptor alpha): immunodeficiency 126, susceptibility to (OMIM:620931, 1/1)
- RAC1 (Rac family small GTPase 1): intellectual developmental disorder, autosomal dominant 48 (OMIM:617751, 2/7); Microcephaly-corpus callosum and cerebellar vermis hypoplasia-facial dysmorphism-intellectual disability syndrome (ORPHA:500159, occasional)
- RAG1 (recombination activating 1): Omenn syndrome (OMIM:603554, 3/3)
- RAG2 (recombination activating 2): Omenn syndrome (OMIM:603554, 3/3)
- RBCK1 (RANBP2-type and C3HC4-type zinc finger containing 1): polyglucosan body myopathy 1 with or without immunodeficiency (OMIM:615895, occasional)
- RFX7 (regulatory factor X7): intellectual developmental disorder, autosomal dominant 71, with behavioral abnormalities (OMIM:620330, 1/14)
- RIT1 (Ras like without CAAX 1): Noonan syndrome 8 (OMIM:615355, 1/5)
- RNF113A (ring finger protein 113A): Trichothiodystrophy (ORPHA:33364, occasional)
- RNF31 (ring finger protein 31): immunodeficiency 115 with autoinflammation (OMIM:620632, 1/2)
- RNU12 (RNA, U12 small nuclear): Craniosynostosis-anal anomalies-porokeratosis syndrome (ORPHA:85199, very frequent)
- RNU4ATAC (RNA, U4atac small nuclear): Roifman syndrome (ORPHA:353298, frequent); Roifman syndrome (OMIM:616651, 3/6)
- RNU6ATAC (RNA, U6atac small nuclear): Mendez-Johnson immunoneurologic syndrome (OMIM:621585, 1/1)
- RTTN (rotatin): Microcephalic cortical malformations-short stature due to RTTN deficiency (ORPHA:468631, occasional)
- SBDS (SBDS ribosome maturation factor): Shwachman-Diamond syndrome (ORPHA:811, very rare)
- SHOC2 (SHOC2 leucine rich repeat scaffold protein): Noonan syndrome-like disorder with loose anagen hair 1 (OMIM:607721, 18/37)
- SIK3 (SIK family kinase 3): spondyloepimetaphyseal dysplasia, Krakow type (OMIM:618162, 2/2)
- SIN3A (SIN3 transcription regulator family member A): chromosome 15q24 deletion syndrome (OMIM:613406, 1/11)
- SLC30A2 (solute carrier family 30 member 2): zinc deficiency, transient neonatal (OMIM:608118)
- SLC39A7 (solute carrier family 39 member 7): agammaglobulinemia 9, autosomal recessive (OMIM:619693, 2/6)
- SLCO2A1 (solute carrier organic anion transporter family member 2A1): Pachydermoperiostosis (ORPHA:2796, occasional)
- SLF2 (SMC5/6 complex localization factor 2): Atelis syndrome 1 (OMIM:620184, 2/7)
- SMAD2 (SMAD family member 2): Loeys-Dietz syndrome (ORPHA:60030, frequent)
- SMAD3 (SMAD family member 3): Loeys-Dietz syndrome (ORPHA:60030, frequent)
- SMARCA2 (SWI/SNF related BAF chromatin remodeling complex subunit ATPase 2): Nicolaides-Baraitser syndrome (ORPHA:3051, frequent); intellectual disability-sparse hair-brachydactyly syndrome (OMIM:601358)
- SMARCC2 (SWI/SNF related BAF chromatin remodeling complex subunit C2): Coffin-Siris syndrome 8 (OMIM:618362, 2/15)
- SMG8 (SMG8 nonsense mediated mRNA decay factor): Alzahrani-Kuwahara syndrome (OMIM:619268, 1/9)
- SPINK5 (serine peptidase inhibitor Kazal type 5): Netherton syndrome (OMIM:256500, 41/43); Netherton syndrome (ORPHA:634, very frequent)
- SRD5A3 (steroid 5 alpha-reductase 3): SRD5A3-congenital disorder of glycosylation (OMIM:612379, 5/7)
- STAT1 (signal transducer and activator of transcription 1): autoimmune enteropathy and endocrinopathy - susceptibility to chronic infections syndrome (OMIM:614162, occasional); STAT1-related autoimmune enteropathy and endocrinopathy-susceptibility to chronic infections syndrome (ORPHA:391487, frequent)
- STAT3 (signal transducer and activator of transcription 3): Autosomal dominant hyper-IgE syndrome due to STAT3 deficiency (ORPHA:2314, very frequent); STAT3-related early-onset multisystem autoimmune disease (OMIM:615952, 2/5); hyper-IgE recurrent infection syndrome 1, autosomal dominant (OMIM:147060, 76/99)
- STAT5B (signal transducer and activator of transcription 5B): growth hormone insensitivity syndrome with immune dysregulation 2, autosomal dominant (OMIM:618985, 2/3); Laron syndrome with immunodeficiency (ORPHA:220465, frequent)
- SUOX (sulfite oxidase): isolated sulfite oxidase deficiency (OMIM:272300)
- TAF1 (TATA-box binding protein associated factor 1): intellectual developmental disorder, X-linked, syndromic 33 (OMIM:300966, 3/9)
- TARS1 (threonyl-tRNA synthetase 1): Trichothiodystrophy (ORPHA:33364, occasional)
- TBCK (TBC1 domain containing kinase): TBCK-related encephalopathy-severe hypotonia-craniofacial dysmorphism syndrome (ORPHA:488632, very rare)
- TGFB2 (transforming growth factor beta 2): Loeys-Dietz syndrome (ORPHA:60030, frequent)
- TGFB3 (transforming growth factor beta 3): Loeys-Dietz syndrome (ORPHA:60030, frequent)
- TGFBR1 (transforming growth factor beta receptor 1): Loeys-Dietz syndrome (ORPHA:60030, frequent)
- TGFBR2 (transforming growth factor beta receptor 2): Loeys-Dietz syndrome (ORPHA:60030, frequent)
- TGM5 (transglutaminase 5): Acral peeling skin syndrome (ORPHA:263534, frequent)
- TNFRSF1B (TNF receptor superfamily member 1B): Classic mycosis fungoides (ORPHA:2584, very frequent)
- TOM1 (target of myb1 membrane trafficking protein): immunodeficiency 85 and autoimmunity (OMIM:619510, 2/2)
- TP63 (tumor protein p63): ADULT syndrome (OMIM:103285)
- TPR (translocated promoter region, nuclear basket protein): intellectual developmental disorder, autosomal recessive 79 (OMIM:620393, 1/2)
- TRAF6 (TNF receptor associated factor 6): Autosomal dominant hypohidrotic ectodermal dysplasia (ORPHA:1810, occasional)
- WAS (WASP actin nucleation promoting factor): Wiskott-Aldrich syndrome (OMIM:301000, 11/12); Wiskott-Aldrich syndrome (ORPHA:906, occasional); thrombocytopenia 1 (OMIM:313900)
- WIPF1 (WAS/WASL interacting protein family member 1): Wiskott-Aldrich syndrome 2 (OMIM:614493, 1/1)
- ZAP70 (zeta chain of T cell receptor associated protein kinase 70): combined immunodeficiency due to ZAP70 deficiency (OMIM:269840)
- ZNF341 (zinc finger protein 341): hyper-IgE recurrent infection syndrome 3, autosomal recessive (OMIM:618282, 8/8)

Genes in whose patients this phenotype was looked for and not seen (2):
- LZTR1 (leucine zipper like post translational regulator 1): Noonan syndrome 2 (OMIM:605275, 0/7)
- WAS : X-linked severe congenital neutropenia (OMIM:300299, 0/6)

Further genes annotated to more specific terms (63):
- ABCC9 (ATP binding cassette subfamily C member 9)
- AIP (AHR interacting HSP90 co-chaperone)
- ARVCF (ARVCF delta catenin family member)
- BRAF (B-Raf proto-oncogene, serine/threonine kinase)
- C5 (complement C5)
- CARD11 (caspase recruitment domain family member 11)
- CDSN (corneodesmosin)
- CFTR (CF transmembrane conductance regulator)
- CIB1 (calcium and integrin binding 1)
- COMT (catechol-O-methyltransferase)
- COPZ1 (coat protein complex I subunit zeta 1)
- FLG2 (filaggrin 2)
- GNB2 (G protein subunit beta 2)
- GP1BB (glycoprotein Ib platelet subunit beta)
- GPR101 (G protein-coupled receptor 101)
- HIRA (histone cell cycle regulator)
- HR (HR lysine demethylase and nuclear receptor corepressor)
- HSPA9 (heat shock protein family A (Hsp70) member 9)
- IFIH1 (interferon induced with helicase C domain 1)
- IGHG2 (immunoglobulin heavy constant gamma 2 (G2m marker))
- IGKC (immunoglobulin kappa constant)
- IKZF2 (IKAROS family zinc finger 2)
- IL6R (interleukin 6 receptor)
- IL7 (interleukin 7)
- ITGAV (integrin subunit alpha V)
- JAK1 (Janus kinase 1)
- JMJD1C (jumonji domain containing 1C)
- KARS1 (lysyl-tRNA synthetase 1)
- KRAS (KRas proto-oncogene, GTPase)
- KRT1 (keratin 1)
- KRT74 (keratin 74)
- LRP1 (LDL receptor related protein 1)
- LRRC32 (leucine rich repeat containing 32)
- LYN (LYN proto-oncogene, Src family tyrosine kinase)
- MAP2K2 (mitogen-activated protein kinase kinase 2)
- MCCC2 (methylcrotonyl-CoA carboxylase subunit 2)
- MORC2 (MORC family CW-type zinc finger 2)
- MSL2 (MSL complex subunit 2)
- NECTIN1 (nectin cell adhesion molecule 1)
- NEK9 (NIMA related kinase 9)
- PIGA (phosphatidylinositol glycan anchor biosynthesis class A)
- PIK3CA (phosphatidylinositol-4,5-bisphosphate 3-kinase catalytic subunit alpha)
- PPOX (protoporphyrinogen oxidase)
- PTBP1 (polypyrimidine tract binding protein 1)
- RBM8A (RNA binding motif protein 8A)
- RRAS2 (RAS related 2)
- RREB1 (ras responsive element binding protein 1)
- SAT1 (spermidine/spermine N1-acetyltransferase 1)
- SCNN1A (sodium channel epithelial 1 subunit alpha)
- SCNN1B (sodium channel epithelial 1 subunit beta)
- SCNN1G (sodium channel epithelial 1 subunit gamma)
- SEC24C (SEC24 homolog C, COPII component)
- SLC19A1 (solute carrier family 19 member 1)
- SRCAP (Snf2 related CREBBP activator protein)
- STAT6 (signal transducer and activator of transcription 6)
- TBX1 (T-box transcription factor 1)
- TKT (transketolase)
- TMC6 (transmembrane channel like 6)
- TMC8 (transmembrane channel like 8)
- TRAF3 (TNF receptor associated factor 3)
- TRAF3IP2 (TRAF3 interacting protein 2)
- UFD1 (ubiquitin recognition factor in ER associated degradation 1)
- ZNF750 (zinc finger protein 750)

Phenotype: Eczematoid dermatitis
Eczema is a form of dermatitis that is characterized by scaly, pruritic, erythematous lesions located on flexural surfaces.
Identifier: HP:0000964
Synonyms: Eczema
Parent terms: is a Inflammatory abnormality of the skin
Child terms with annotated genes: Atopic dermatitis (54); Seborrheic dermatitis (29); Perioral eczema (2)
